Compound: Docirbrutinib
Species: Homo sapiens
Database: Probes & Drugs

Targets (10):
- MUSK (muscle associated receptor tyrosine kinase): biochemical pActivity 6.51
- ITK (IL2 inducible T cell kinase): biochemical pActivity 7.21
- CYP2C9 (cytochrome P450 family 2 subfamily C member 9): biochemical pActivity 5.27
- BTK (Bruton tyrosine kinase): inhibitor; biochemical pActivity 9.07; cellular pActivity 8.82
- TEC (tec protein tyrosine kinase): biochemical pActivity 8.87
- SRC (SRC proto-oncogene, non-receptor tyrosine kinase): biochemical pActivity 6.54
- DDR1 (discoidin domain receptor tyrosine kinase 1): biochemical pActivity 6.66
- KCNH2 (potassium voltage-gated channel subfamily H member 2): biochemical pActivity 5.07
- BMX (BMX non-receptor tyrosine kinase): biochemical pActivity 8.07
- CYP2C8 (cytochrome P450 family 2 subfamily C member 8): biochemical pActivity 5.5
